chloroplast avoidance movement
Arabidopsis thaliana, Gene Ontology annotations

The relocation process in which chloroplasts in photosynthetic cells avoid strong light and move away from it in order to preserve the photosynthetic machinery.

Identifier: GO:0009903
Parent terms: is a chloroplast relocation
Aspect: biological process
Evidence codes: IBA biological aspect of ancestor; IEA electronic annotation; IGI genetic interaction; IMP mutant phenotype

Genes annotated directly (10):
- AT5G20610 (EEIG1/EHBP1 protein amino-terminal domain protein): involved in, IMP PMID:26324877; IBA
- JAC1 (J-domain protein required for chloroplast accumulation response 1): involved in, IMP PMID:21737483
- KAC1 (kinesin like protein for actin based chloroplast movement 1): acts upstream of or within, IGI with KAC2 PMID:20418504 | involved in, IGI with KAC2 PMID:20418504; IEA
- KAC2 (kinesin like protein for actin based chloroplast movement 2): acts upstream of or within, IGI with KAC1 PMID:20418504 | involved in, IGI with KAC1 PMID:20418504; IEA
- PHOT1 (phototropin 1): acts upstream of or within, IMP PMID:11371609
- PMI1 (plastid movement impaired1): involved in, IMP PMID:26324877; IBA
- PMI15 (pseudo): acts upstream of or within, IMP PMID:16778016 | involved in, IBA
- PMI2 (PLASTID MOVEMENT IMPAIRED protein (DUF827)): acts upstream of or within, IMP PMID:16778016; IMP PMID:20974974 | involved in, IBA
- PP2A-2 (protein phosphatase 2A-2): acts upstream of or within, IMP PMID:22642987
- WEB1 (WEAK CHLOROPLAST MOVEMENT UNDER BLUE LIGHT-like protein (DUF827)): acts upstream of or within, IMP PMID:20974974 | involved in, IBA

Genes annotated directly: involved in, IBA (12):
- AT1G12150 (weak chloroplast movement under blue light protein (DUF827))
- AT1G45545 (WEAK CHLOROPLAST MOVEMENT UNDER BLUE LIGHT-like protein (DUF827))
- AT1G58070 (WEB family protein)
- AT2G38370 (weak chloroplast movement under blue light protein (DUF827))
- AT2G40480 (WEB family protein (DUF827))
- AT3G13190 (WEB family protein (DUF827))
- AT3G51720 (WEB family protein (DUF827))
- AT3G56270 (WEB family protein (DUF827))
- AT4G17210 (weak chloroplast movement under blue light protein (DUF827))
- AT4G33390 (WEAK CHLOROPLAST MOVEMENT UNDER BLUE LIGHT-like protein (DUF827))
- AT5G42880 (WEAK CHLOROPLAST MOVEMENT UNDER BLUE LIGHT-like protein (DUF827))
- AT5G55860 (weak chloroplast movement under blue light protein (DUF827))

Shown not to apply (2):
- AT5G26160 (light-independent protochlorophyllide reductase subunit): involved in, IMP PMID:26324877
- JAC1 : involved in, IMP PMID:16113208
